Gene set: LINC01974
Species: Homo sapiens
Database: Enrichr library lncHUB lncRNA Co-Expression
Set type: genes whose expression correlates most with the named gene across public RNA-seq samples
Resource: https://amp.pharm.mssm.edu/lnchub/

Genes (100):
- LHFPL4 (LHFPL tetraspan subfamily member 4)
- GPRC5B (G protein-coupled receptor class C group 5 member B)
- AMER2 (APC membrane recruitment protein 2)
- B3GAT1 (beta-1,3-glucuronyltransferase 1)
- CACNG7 (calcium voltage-gated channel auxiliary subunit gamma 7)
- BAALC (BAALC binder of MAP3K1 and KLF4)
- DTNA (dystrobrevin alpha)
- WASF3 (WASP family member 3)
- NOVA2 (NOVA alternative splicing regulator 2)
- FXYD6 (FXYD domain containing ion transport regulator 6)
- CADM4 (cell adhesion molecule 4)
- CASTOR3P (CASTOR family member 3, pseudogene)
- VXN (vexin)
- SMIM45 (small integral membrane protein 45)
- PCDHGA6 (protocadherin gamma subfamily A, 6)
- MIR9-1HG (MIR9-1 host gene)
- PCDHGB3 (protocadherin gamma subfamily B, 3)
- HEPN1 (hepatocellular carcinoma, down-regulated 1)
- KCNJ10 (potassium inwardly rectifying channel subfamily J member 10)
- PCDHGA11 (protocadherin gamma subfamily A, 11)
- NIM1K (NIM1 serine/threonine protein kinase)
- CADM2 (cell adhesion molecule 2)
- CLIP3 (CAP-Gly domain containing linker protein 3)
- RAB41 (RAB41, member RAS oncogene family)
- GNAO1 (G protein subunit alpha o1)
- APC2 (APC regulator of Wnt signaling pathway 2)
- THRA (thyroid hormone receptor alpha)
- RTN3 (reticulon 3)
- NCAM1 (neural cell adhesion molecule 1)
- GRIK4 (glutamate ionotropic receptor kainate type subunit 4)
- GRIA3 (glutamate ionotropic receptor AMPA type subunit 3)
- PCDHGA8 (protocadherin gamma subfamily A, 8)
- PDZD4 (PDZ domain containing 4)
- PCDHGA7 (protocadherin gamma subfamily A, 7)
- MTSS2 (MTSS I-BAR domain containing 2)
- LSAMP (limbic system associated membrane protein)
- RFTN2 (raftlin family member 2)
- POU6F1 (POU class 6 homeobox 1)
- FMN2 (formin 2)
- PCDHGA9 (protocadherin gamma subfamily A, 9)
- ENHO (energy homeostasis associated)
- RFX4 (regulatory factor X4)
- GPM6B (glycoprotein M6B)
- PEA15 (proliferation and apoptosis adaptor protein 15)
- DPF1 (double PHD fingers 1)
- NAP1L3 (nucleosome assembly protein 1 like 3)
- TTYH1 (tweety family member 1)
- PCDHGB2 (protocadherin gamma subfamily B, 2)
- SCHIP1 (schwannomin interacting protein 1)
- SERP2 (stress associated endoplasmic reticulum protein family member 2)
- DCLK2 (doublecortin like kinase 2)
- NDRG2 (NDRG family member 2)
- TMOD2 (tropomodulin 2)
- SALL2 (spalt like transcription factor 2)
- PCDHGA2 (protocadherin gamma subfamily A, 2)
- PNMA8C (PNMA family member 8C)
- PCDHGB7 (protocadherin gamma subfamily B, 7)
- PCDHGA3 (protocadherin gamma subfamily A, 3)
- CDH10 (cadherin 10)
- NTRK3 (neurotrophic receptor tyrosine kinase 3)
- APBA2 (amyloid beta precursor protein binding family A member 2)
- PCDHGB5 (protocadherin gamma subfamily B, 5)
- CTNND2 (catenin delta 2)
- PCDHGB1 (protocadherin gamma subfamily B, 1)
- PCDHGB4 (protocadherin gamma subfamily B, 4)
- PCDHGA1 (protocadherin gamma subfamily A, 1)
- TUBB2B (tubulin beta 2B class IIb)
- PCDHGC4 (protocadherin gamma subfamily C, 4)
- TSC22D4 (TSC22 domain family member 4)
- MAP2 (microtubule associated protein 2)
- PPP2R2B (protein phosphatase 2 regulatory subunit Bbeta)
- DNAJC18 (DnaJ heat shock protein family (Hsp40) member C18)
- RTN1 (reticulon 1)
- SYT11 (synaptotagmin 11)
- NLGN2 (neuroligin 2)
- ADCY2 (adenylate cyclase 2)
- ATP6V1G2 (ATPase H+ transporting V1 subunit G2)
- CDH20 (cadherin 20)
- GPM6A (glycoprotein M6A)
- ALDOC (aldolase, fructose-bisphosphate C)
- C2orf80 (chromosome 2 open reading frame 80)
- QKI (QKI, KH domain containing RNA binding)
- FEZ1 (fasciculation and elongation protein zeta 1)
- RND2 (Rho family GTPase 2)
- PIANP (PILR alpha associated neural protein)
- APBB1 (amyloid beta precursor protein binding family B member 1)
- FAM181B (family with sequence similarity 181 member B)
- IL17D (interleukin 17D)
- PCDHGA5 (protocadherin gamma subfamily A, 5)
- PCDHGC5 (protocadherin gamma subfamily C, 5)
- SH3GL2 (SH3 domain containing GRB2 like 2, endophilin A1)
- MAPT (microtubule associated protein tau)
- KIF1B (kinesin family member 1B)
- PCDHGA4 (protocadherin gamma subfamily A, 4)
- GDI1 (GDP dissociation inhibitor 1)
- PCDHGA10 (protocadherin gamma subfamily A, 10)
- HEPACAM (hepatic and glial cell adhesion molecule)
- CYP46A1 (cytochrome P450 family 46 subfamily A member 1)
- SEPTIN3 (septin 3)
- SNN (stannin)
